# superpathway of phenylalanine, tyrosine and tryptophan biosynthesis

Organism: Saccharomyces cerevisiae
Source: YeastCyc, ConsensusPathDB

Genes (13):
ARO1, ARO2, ARO3, ARO4, ARO7, ARO8, ARO9, TRP1, TRP2, TRP3, TRP4, TRP5, TYR1
